Organism: Homo sapiens
Source: Harmonizome dataset GeneSigDB Published Gene Signatures
Set type: PubMedID
Association: gene-PubMedID associations by PubMedID of publication reporting gene signature
Measurement: association by data aggregation

Genes (68):
ARRDC3, ATP11A, CARMIL1, CCND2, CCR6, CDK9, CEP15, CHML, CKAP4, CLEC4M, CNOT1, COCH, ELOA3P, FAM20B, FFAR1, FGFRL1, GPR183, GZMB, HBA2, HLA-C, IGF2BP1, IGHM, IGHV3-73, IGKC, IGKV4-1,
IGLC3, IL7, ITM2C, KCNN2, KLRB1, KMT5A, MAPK6, MPP4, MRPS16, MUC5B, NT5DC2, OR2I1, OSBPL11, PDLIM1, PES1, PLAC8, PRDX2, RAVER2, RIC3, SCN3A, SIGMAR1, SLA, SSBP1, SVIP, SYT8,
TAF5L, TMEM231, TNIP3, XBP1, XCL2, YWHAE, ZFP37, ZFP82, ZNF146, ZNF227, ZNF256, ZNF354B, ZNF420, ZNF525, ZNF559, ZNF577, ZNF583, ZNF93

Gene list: 18537973-SuppTable1a
Study: PMID:18537973
Link: http://genesigdb.org/genesigdb/signaturedetail.jsp?signatureId=18537973-SuppTable1a
